# metanephric connecting tubule development

Organism: Homo sapiens
Source: Gene Ontology annotations
Aspect: biological process
Evidence codes: IEA electronic annotation

The process whose specific outcome is the progression of the metanephric connecting tubule over time, from its formation to the mature structure. The metanephric connecting tubule is a tubular segment of the metanephric nephron; it connects the distal convoluted tubule to the collecting duct in the metanephros.

Genes annotated directly (1):
- CALB1 (calbindin 1): involved in, IEA

Identifier: GO:0072286
Synonyms: metanephric connecting duct development
Parent terms: is a connecting tubule development; is a metanephric nephron tubule development
